Osteomyelitis
Homo sapiens, Enrichr library Rare Diseases AutoRIF ARCHS4 Predictions

Set type: genes associated with a disease
Resource: https://amp.pharm.mssm.edu/geneshot/

Genes (200):
EHD1 HLA-E DOCK2 CCR5 TRIM25 PTAFR PLEKHM2 IRF1 RPS6KA1 ARHGAP27 LILRB4 IL6R TBC1D2B SIGLEC9 TLN1 PARP10 CCR1 NPL HLA-A CHST11 GAK CD14 IL10RA ZC3H12A RELT
TBXAS1 TAP1 ABTB1 EHBP1L1 HELZ2 WAS GMIP MAN2B1 MAPKAPK2 TREM1 ELF4 DHX58 CEBPB VSIR CYTH1 VAV1 TNFRSF1B CD53 ADORA2A TGFB1 NCKAP1L STX11 SLC43A2 NCF1C SMAP2
PRKCD ARHGAP4 LAPTM5 ANXA11 ITGAX MOB3C EFHD2 RASSF5 PLAUR PSAP MGAT1 ALOX5 PILRA NADK LILRB1 NFKB1 CD300LB STK40 GPR84 TOM1 GRN ELL UNC93B1 HK3 LRP10
LILRA6 SUN2 TLR4 TYMP GPSM3 NCF2 CSF1R RHOG APOBR C5AR1 GAA ARHGAP30 VASP TMEM127 RXRA NINJ1 CHST15 LILRB2 AP5B1 HLA-B HCLS1 RIN3 FERMT3 LCP2 CTDSP1
CYBB NCF1 KLF13 TYROBP WIPF1 C3AR1 IFNGR2 PPM1M MPEG1 THEMIS2 TNFAIP2 LGALS9 FCER1G HCK RNF19B PLEKHO1 PIK3AP1 NFKB2 AQP9 NCF1B SQOR LYN RELB GBP2 PFKFB3
NBEAL2 SIGLEC1 CD4 CLEC4E BCL3 STAT6 CSF2RB CTSZ PARVG CTSS STXBP2 ACSL1 PIK3R5 OGFR EMILIN2 TLR8 AMPD3 ITGAM ADAM8 SH3BP1 ARHGAP45 CD68 FCGRT SLC11A1 TNIP1
AOAH FGR CYTH4 SIRPA ADA2 OSCAR MYO9B MCL1 SBNO2 NFAM1 SAMHD1 IL4R ADCY7 ADGRE2 RAPGEF1 IL17RA IFI30 PLEKHO2 NOD2 LSP1 TLR2 ARAP1 PTPN6 ARRB2 ADGRE5
ICAM1 CYBA GRK2 LILRB3 NCF4 TYK2 PLCB2 LCP1 PLBD1 MYO1G TNFRSF14 SECTM1 FMNL1 GNAI2 TCIRG1 MYO1F SPI1 LITAF SLC15A3 LRRC25 ARHGEF2 PPP1R18 IRF5 TICAM1 MX2
